# igf1

Organism: Homo sapiens
Source: Harmonizome dataset GeneRIF Biological Term Annotations
Set type: biological term
Association: gene-biological term associations from literature-supported statements describing functions of genes
Measurement: association by literature curation

insulin-like growth factor 1 (somatomedin C). The protein encoded by this gene is similar to insulin in function and structure and is a member of a family of proteins involved in mediating growth and development. The encoded protein is processed from a precursor, bound by a specific receptor, and secreted. Defects in this gene are a cause of insulin-like growth factor I deficiency. Several transcript variants encoding different isoforms have been found for this gene.[provided by RefSeq, Mar 2009] (NCBI Entrez Gene Database, 3479)

Genes (215):
ACACA, ADAM12, ADAMTS5, ADIPOQ, ADIPOR1, AFP, AGT, AKT1, ALB, ALDH2, ALPL, ANGPT1, APLN, APP, AR, AREG, ATIC, ATM, BAD, BAX, BCL2, BCL2L1, BCL2L11, BDNF, BGLAP,
BIRC5, BLVRA, BMP2, BMP7, BRCA1, CAMP, CC2D1A, CCL2, CCN6, CCND1, CD151, CD44, CDH2, CLU, COL1A1, CRP, CSTA, CXCL12, CXCL8, CXCR4, CYP19A1, DACH1, DIO1, DOK4, DOK5,
DSP, EGF, EGFR, EPHA3, ERCC6, ERG, ESR1, ESR2, EWSR1, FGF1, FGF2, FGF23, FGFR3, FLI1, FLT1, FOSB, FOXM1, FURIN, FUS, GDF15, GDF2, GH1, GHR, GIPC1, GJA1,
GLB1, GPX1, GSTM1, GSTT1, HGF, HIF1A, HMGB1, HTRA1, HTT, ICAM1, ID2, IGF1, IGF1R, IGF2, IGF2R, IGFALS, IGFBP1, IGFBP2, IGFBP3, IGFBP4, IGFBP5, IGFBP7, IGFL1, IL11, IL1B,
IL21, IL6, INS, INSR, IRF1, IRS1, IRS2, IRS4, ITGA3, JAG2, JUN, KCNH1, KDR, KITLG, KL, LAPTM4B, LARP6, LEP, LEPQTL1, LEPROT, LEPROTL1, LHX3, MAPK1, MAPK14, MAPK3,
MAT2A, MIR1-1, MIR100, MIR122, MIR142, MIR223, MIR486-1, MME, MMP11, MMP13, MMP2, MSTN, MTOR, MYH11, NBN, NEDD4, NEU1, NEWENTRY, NFE2L2, NGF, NGFR, NTRK1, NTRK3, PAPPA, PDGFA,
PDGFB, PDPK1, PELP1, PGR, PHLPP2, PIK3CA, PIK3CG, PIK3R1, PIN1, PKD1, PLIN2, PPARA, PRDM2, PRKAA1, PRKAB1, PRKACA, PTEN, PTH, PTPN11, PTTG1, QSOX2, RACK1, RARRES2, RETN, RUNX2,
S1PR1, SDC1, SFMBT1, SFN, SHBG, SHOX, SIRT1, SLC12A4, SLC12A6, SLC12A7, SLC2A3, SLC2A4, SLC4A4, SLC7A11, SMARCA4, SMN1, SP1, SSTR5, STAT5B, STK11, SULT1E1, TBC1D4, TFF1, TGFB1, TIMP2,
TJP1, TNF, TP53, TSC2, TTR, TYMP, UCP3, VEGFA, WWOX, YWHAB, YWHAG, YWHAQ, YY1, ZEB1, ZNF143
